# phosphatidylinositol dephosphorylation

Organism: Escherichia coli K-12
Source: Gene Ontology annotations
Aspect: biological process
Evidence codes: IEA electronic annotation

The process of removing one or more phosphate groups from a phosphatidylinositol.

Genes annotated directly (2):
- cysQ (3'(2'),5'-bisphosphate nucleotidase): involved in, IEA
- suhB (Nus factor SuhB): involved in, IEA

Identifier: GO:0046856
Synonyms: phosphoinositide dephosphorylation
Parent terms: is a phosphatidylinositol metabolic process; is a phospholipid dephosphorylation
